granulocyte-macrophage colony-stimulating factor signaling pathway
Bos taurus, Gene Ontology annotations

The series of molecular signals initiated by the binding of the cytokine granulocyte macrophage colony-stimulating factor (GM-CSF) to its receptor on the surface of a target cell, and ending with the regulation of a downstream cellular process, e.g. transcription. GM-CSF binds to a heterodimer receptor (CSF2R) consisting of an alpha ligand-binding subunit, and a common beta subunit that is shared with other cytokine receptors.

Identifier: GO:0038157
Synonyms: CSF2 signaling pathway; GM-CSF receptor signaling pathway; GM-CSF signaling pathway; granulocyte-macrophage colony-stimulating factor receptor signaling pathway
Parent terms: is a cytokine-mediated signaling pathway
Aspect: biological process
Evidence codes: IEA electronic annotation

Genes annotated directly (2):
- JAK2 (Janus kinase 2): involved in, IEA
- CSF2 (colony stimulating factor 2): involved in, IEA
